Trp53 (transformation related protein 53)
Mus musculus, ChIP-Atlas target genes

Method: ChIP-seq peaks within 1 kb of the transcription start site, averaged over public experiments; at most 1,000 genes are listed

Genes ranked by mean peak score (1000):
Bax, Cdkn1a, Dyrk3, Gtse1, Zfp958, Rap2b, Bbc3, Phlda3, Sp1, Rps27l, Ckap2, Psrc1, Traf4, Pdcl, Ccng1, Tmprss12, Rps19, Dglucy, Btbd8, Aen, Eda2r, Esco2, Syne3, H1f7, Zfp750,
Mdm2, Exoc4, Trp53inp1, Hmmr, Nudcd2, Rnf169, Svop, Zfp365, Fam162a, Mix23, Ccnf, Vmn1r88, Cdc34, Kansl1, Ddias, Prcp, Slc19a2, Sac3d1, Sulf2, Ak1, Rabgef1, Izumo2, Lzic, Sesn2, Capzb,
Inka2, Cd209d, Pafah2, Gask1b, Cpz, Lif, Ube2v2, Ulbp1, Klhl26, Pdcd7, Btg2, Cd80, Ano3, Ctc1, Vps36, Pidd1, Fbxw9, Mgmt, Dhx35, Cox6b2, Cpped1, Tmem95, Ercc5, Hat1, Ei24,
Map3k20, Rhod, Usp44, Ptp4a1, Nucks1, Pmaip1, Ltb4r2, Galnt6, St18, Trim32, Rhbdf2, Aaas, Enc1, Rev1, Saysd1, Mmp2, Dscaml1, Abhd12, Vamp4, Nubp1, Kifc1, Fbxw7, Sspn, Tubb4b, Gm9949,
Adrb2, Eng, Ddit4l, Cdc23, Nmnat1, Slc22a14, Ugt1a6b, Snx20, Pid1, Asmt, Tef, Gdf15, H2aj, Noxo1, Gfer, Cpeb2, Defa39, Commd3, Glipr1, Kifc5b, Marchf5, Susd6, A930007A09Rik, Orai2, H2bc22,
H2ac22, Zmat3, Stox2, Cpeb3, Inpp5b, Oasl1, Prss42, Zbtb7b, Ankrd65, Chchd5, Prkar1a, Csnk1g1, Pmm1, Astl, Alad, Scn3b, Sema6a, Gse1, Cpt1c, Tnfrsf10b, Or7e168, Polk, Cert1, Bloc1s2, Wdr35,
Bet1l, Rin1, Or14a257, Map7, Cdc42bpg, Utp20, Ggta1, Or9s14, Slco1a7, Smim15, Dhx15, Arhgap35, Gja1, Sptbn4, Ftcd, Trip4, Tox2, Abcb1b, Erdr1x, Lpin1, Def6, Slc66a3, Esrra, Axl, Zfp566,
Fcrl1, Lrrfip1, Mical3, Glrx3, Gtf2ird1, Pm20d1, Rchy1, Rab21, Apol10b, Rab23, Kif18b, Depdc7, Fzd10, Eci2, Tnfsf4, Plekha7, Nyx, Pde7a, Klhdc7a, Lyrm7, Krtap3-2, Cyp4f17, Ddit4, Hmgcll1, Tmem40,
Wdr46, Pfdn6, Zfp874a, Nsmaf, Canx, Irak1bp1, Msantd3, Tmem19, Ankk1, Mars2, Tgfb2, Dusp15, Mthfd1, Pakap, Gne, Strbp, Lcn5, Sorl1, Calhm2, Crtc1, Or4a80, Glp1r, Vamp2, Mesp2, Plk2,
Gria3, Colq, Siva1, Tacc2, Ndufab1, H4c14, Sfi1, Slc2a9, Agpat5, Psapl1, Eed, Dnajb5, Sh3rf3, Apobec1, F8a, Slc12a8, Srebf1, Rbm34, Ets1, Wnt8a, Zfp809, Arap2, Blcap, Otud4, Tsnax,
Btbd19, Kbtbd13, Acaa1b, Man2b1, Hpcal1, Shroom4, Nme2, Ccar1, Grip1, Jpt2, Nr3c1, Plod2, Anxa8, Zfp688, Slc25a3, Crip2, Mettl6, Eaf1, Gabpb1, Pierce1, Spc25, Zkscan16, Hormad1, Stx3, Pdrg1,
Slc27a3, Mbd6, Rabl3, Gtf2e1, Slc35d1, Mmrn2, Pnma8b, Det1, Gypa, Rbm38, Prps2, Rpl9, Fitm2, Tut4, Sntb2, Vopp1, Med11, Ttc7b, Dgka, Jmjd7, Apaf1, Ikbip, Trim63, Crim1, Tmem14a,
Pa2g4, Rxylt1, Nprl3, Lias, Foxn1, Dux, Cpox, Dhx32, Akr1b10, C130050O18Rik, Dcxr, Arih1, Sgsm2, Rnf144a, Cdhr2, Anks1b, Ppm1d, Rb1, Rap2a, Shisal1, Usp37, Phykpl, Poldip3, Zfp213, Bdnf,
Laptm4a, Rrm1, Cdc42se2, Cacnb3, Map3k12, Gm44501, Esp6, Cad, Fbxl20, Tpcn2, Mybl1, Zfp385a, Fmo3, Tmem53, Armh1, Ubl3, Pltp, Or12j5, Tm7sf3, Rab40c, Wscd1, Prrg4, Msh6, Ptk7, Or13a21,
Uba2, Plcd4, Fam168a, Myt1, Gm29797, Siral2, Atg9b, Gm38499, Azin2, Unk, Rbmy, Rbmyf8, Zfp219, Rbmyf5, Mak16, Dapk1, Ms4a10, Adprs, Gpr87, Aldh4a1, Sec14l3, Ntn4, Zfp423, Tcf7l2, Nme4,
Mapkapk3, Rbmyf6, Birc5, Tmbim4, Arb2a, Prss55, Hyal1, Tmpo, Abhd4, Tagln2, Tubb6, Rbmyf7, Bloc1s4, Plxna1, Tbc1d8, Dffb, St14, Cdan1, Krtap2-20, Dock1, Rnpc3, Emd, Sf3a3, Lrtm1, Trpc2,
Steap3, Pld3, 2310022A10Rik, Tiam1, Mcm7, Parp10, Dynlt2a2, Dynlt2a3, Apol8, Hprt1, Ccl12, Sbno1, 2300009A05Rik, Serinc3, Gaa, Stx12, Abca12, Nfatc2, Ttll9, Tmem229a, Nat8f4, Egfr, Thyn1, Acad8, Ppm1a,
Vcan, Dennd2c, Ptp4a2, Mcrip1, Ppil3, Nif3l1, Dpy19l4, Pard3, Tcte3, Gpr75, Nkx2-2, Rbmyf1, Rbmyf3, Rbmyf2, Pigq, Oxld1, Ccdc137, Exoc2, Evl, Dcaf4, Psmd3, E2f7, Npsr1, Slc39a14, Ermardl1,
Eif4ebp1, Exosc6, Pou4f1, Eps8, Tbc1d2, Ptcd1, Cpsf4, Casp14, Gm4787, Timm29, Adam4, Ermardl2, Krt15, Rbmyf9, Adcy10, Cbln2, Cldn20, Slc33a1, Rnf4, Gstp3, Palb2, Dctn5, Dnajc9, Rbbp8nl, Smim30,
Hmgcs1, Jak3, Srp72, Cdk5rap2, H2-Eb1, Epb42, Triap1, Gatc, Tdpoz7, Tdpoz5, Mymk, Cep126, Acot1, Or5ak24, Alox5, Agpat4, Rprm, Ppp2r3a, Pdcd5, Nup42, Urgcp, Sack1h, Srebf2, Skic8, Nanos1,
Gpx3, Cox20, Fbxl3, Ptpn14, 9130401M01Rik, Ptp4a3, Txnl1, Rgl1, Ninj1, Tmed4, Fam187b, Arrdc4, Gstz1, Tfdp1, Rab1a, Pomt2, Slx4ip, Mkks, Ermard, Ado, Gpn3, Fam216a, Uqcrq, Icam1, Sytl1,
Vkorc1, Cep104, Brwd1, Mycbp, Zfp36l1, Fbxo40, Matn1, Chuk, Insyn2a, Pak1ip1, Hjurp, Asap3, A730008H23Rik, Tmem150a, Igsf9b, Pet117, Kat14, Sec23b, Epb41l1, Luzp1, Slc37a2, Dynlt4, Proser1, Nhlrc3, Rpl22,
Iqank1, Ndufa10, P2rx7, Aga, Ncald, Arhgap27, Ass1, Ppp1r3d, Sqle, Slc7a15, Ndufb6, Cog7, Slc3a2, Rnf144b, Arhgef4, Tnks2, Ccdc60, Rlf, Ddx56, Arhgap11a, Fhip1b, Ckmt1, Wrap53, Trp53, Idi1,
St6galnac1, 4930550C14Rik, Myl2, Mapkapk5, Stam, Trim30a, Cgref1, Sbsn, Klhl21, Pitpnm2, Ppp3cb, Nup133, Tsn, Zfp747, Mettl25, Ccdc59, Zfp456, Tnpo1, Timm8a2, Gins3, Pigf, Cript, Gtf3c1, Pus7, Rusc2,
Cd55b, Gtf3c3, Snrpb2, F12, Nme1, Qsox1, Tctn1, Ctsd, Asph, Rasal2, Rbm43, Cald1, Mtus1, Lnpep, Zranb1, Tmem167b, Piezo1, Mab21l3, Fam217b, Ambra1, H2ac18, Hsd17b1, H2ac19, Scand1, Cnbd2,
Rnf123, Nkx2-9, Tbxa2r, Tdpoz2, 4933428G20Rik, Sdr42e2, Vkorc1l1, Ccdc17, Eapp, Ppp2r5d, Ctxn1, Htr4, Susd4, Stimate, Yars1, S100pbp, Xpnpep3, St13, Tbck, Aimp1, Nat10, Pomt1, Mst1, Ninl, Numb,
Grhl2, Ankle2, Ugt1a6a, Aurka, Cstf1, Map2k4, Lsm5, Cd55, Cyrib, Il15, Endog, Ssbp3, Snx18, Ttc14, Taok3, Fdft1, Heatr5a, Csl, Coq2, Bcar1, Xirp1, Rtkn, Tbx4, Mpp7, Ttll6,
Psma1, Wdr91, Xaf1, Dnajb1, Trafd1, Rbsn, Ikbke, Rps29, Adig, Msmo1, H4c3, Shld2, Glud1, Vps28, Mphosph10, Mcee, Zfp511, Tubgcp2, Fblim1, Erich1, Mrpl39, Nuf2, Krit1, Ankib1, Csf1,
Tmem63b, Med6, Rpl19, Hsd11b1, P2ry6, Cyyr1, Vps13d, Ddx42, Ccdc47, Casp7, Ipo9, Uri1, Ptprt, Tulp4, Rrp36, H2bc24, H2bc23, H2ac24, H2ac23, Slc10a7, Rbmxl1, Mrpl44, Nhej1, Mb, Cbfa2t3,
Perp, Pgk1, Wdr36, Gnal, Apbb2, Fan1, Sult1b1, Spryd4, Plpbp, Arl8a, Jag2, Dzip1, Carhsp1, H2bc4, H2ac6, Gm3005, Masp2, Ccn1, Zscan25, Tmem233, H4c18, Pfdn5, Disc1, Slc20a1, Cbl,
Spty2d1, Tshr, Trp73, Ppp1r14b, Tex44, Spatc1, Dynlrb1, Gas2l2, Atg4d, Synm, Nhsl3, Lrfn3, Snx5, Mgme1, Garin1b, Il20rb, Taf3, Cdc20, C2cd5, Tyrp1, Ubr4, Pcsk6, Vmn2r4, Mrpl30, Mitd1,
H1f3, Gnb1l, Cltc, Hspd1, Trpm1, Nf2, Yipf2, Zmynd12, Ppcs, Erlin2, Samd12, Ppfibp2, Nipal4, Ifitm3, H3c14, Fbxo46, Ppil4, H3c15, Faf1, Trap1, Cep170b, Heatr6, Zfp248, Arl13b, Svil,
Reep2, Podn, Tchp, Mmp15, Whrn, Kat7, Fam163b, Kras, Wdr45b, Tmcc2, Parp11, Snrpc, Zc3h6, Kpna2, U2surp, Potefam3b, Cct4, Psd3, Tex2, Spag17, Ltbp2, Celf2, Cpne2, Ndufc2, Kif1c,
Inca1, Golga7, Tomm20l, Atf3, Mrpl14, Rad50, Slc39a10, Dusp28, Abo, Noc4l, Ddx51, Septin7, Ubxn6, Slc25a25, Ddx10, Kiz, Cntnap5c, Mif, Emc7, Eif4g2, Aopep, Iapp, Gm3667, Aldh18a1, Tuft1,
Ywhag, Dynlt1b, Gtf3a, H4c4, Rdm1, Dagla, Cpsf1, Itga3, Ppp1r35, Tbc1d14, Gtf2h3, Pabir1, Eif2b1, Chmp1b, Fut2b, Dclre1b, Ap4b1, Xpo7, Cyp51, BC003965, Nudt5, Cdc123, Ccdc107, Mterf1a, Pex14,
Gabarap, Ppef1, Wiz, Lgi3, Hmgcr, Idh1, Hnrnpa0, Ercc2, Nudt18, Slc39a7, Rxrb, Chd1, Kbtbd3, Aasdhppt, Apc, Sfswap, Dhx8, Crebzf, Gpr137, Bad, Txndc2, Ranbp2, Abcg2, Rabgap1, Kptn,
Tmem176b, Nol11, Tnfaip6, Thumpd2, Supv3l1, Lamp3, Abhd14a, Prpf8, Gpam, P2ry2, Mlec, Get4, Ap1g1, Znhit3, Hsh2d, Iqsec3, Smarcd2, Insig1, Angptl2, Potefam3e, Man1b1, Tmprss6, Mpig6b, Haus1, Pikfyve,
Atg5, Or1m1, Prss34, Prr14l, Mtf2, Creld2, Alg12, Pdia3, Kcne5, Catsper2, Pou4f3, Syt8, Ankrd37, Cfap20dc, Clptm1l, Defa38, Ddx17, Cox18, Mbd2, Zfp874b, Zfp428, Tnrc6a, Tcea3, Mterf1b, Pex3,
Adat2, Cma1, Cav2, Epc2, Nsfl1c, Eeig1, Orm1, Mutyh, Zfyve21, Anapc10, Abce1, Frmd8, Pitpnc1, Taar7b, 4930433I11Rik, Dixdc1, Ndufa5, Asb15, Coro7, Eci1, Fyb1, Otud6b, Ints10, Ncbp2, Ncbp2as2,
Gm51573, Rwdd1, Eprs1, Pom121, Cactin, Spata31d1b, Hnrnpa2b1, Cbx3, Hint3, Eola1, Adpgk, Sde2, Frg2f1, Foxj3, Rad51, Zbtb26, Rnf7, Ylpm1, Tkfc, Nudt3, Polr3f, Nomo1, Dzank1, Mrps35, Fam149b
